GO term: gap junction hemi-channel activity
Species: Mus musculus
Database: Gene Ontology annotations
Description: A wide pore channel activity that enables the transport of a solute across a membrane via a gap junction hemi-channel. Two gap junction hemi-channels coupled together form a complete gap junction.
Identifier: GO:0055077
Synonyms: connexon channel activity
Parent terms: is a wide pore channel activity; part of gap junction channel activity
Aspect: molecular function
Evidence codes: IDA direct assay; IEA electronic annotation; ISO sequence orthology; ISS sequence or structural similarity

Genes annotated directly (4):
- Gja1 (gap junction protein, alpha 1): enables, ISS; IEA; ISO
- Gja3 (gap junction protein, alpha 3): enables, ISS; ISO; IEA
- Gja5 (gap junction protein, alpha 5): enables, IEA; ISO
- Panx3 (pannexin 3): enables, IDA PMID:21690309

Shown not to apply (3):
- Panx1 (pannexin 1): enables, ISS
- Panx2 (pannexin 2): enables, ISS
- Panx3 : enables, ISS
